# establishment of RNA localization to telomere

Organism: Macaca mulatta
Source: Gene Ontology annotations
Aspect: biological process
Evidence codes: IEA electronic annotation

The directed movement of RNA to a specific location in the telomeric region of a chromosome.

Genes annotated directly (2):
- ATM (ATM serine/threonine kinase): involved in, IEA
- ATR (ATR serine/threonine kinase): involved in, IEA

Identifier: GO:0097694
Synonyms: establishment of RNA localisation to telomere
Parent terms: is a establishment of RNA localization
